# LEF1 (lymphoid enhancer binding factor 1)

Organism: Homo sapiens
Source: ChEA3 tissue library, fibroblast
Content: genes co-expressed with the factor in samples of this tissue

Co-expressed genes (300):
RGS1, EGR3, TGFB3, IRF8, TRIM51, ALDH3B2, GUCY1A1, STUM, PRAME, FOSB, RP11-19N8.6, KRTAP13-2, LARP1P1, OR3B1P, REPS2, EFL1P2, HSPA6, BMP8B, BIRC7, AC010967.1, ATF3, OR4A8, XIRP1, KRTAP21-4P, UBD,
SLAMF8, ZFHX3, LCP2, S100A1, DTX1, GJB1, FMO1, RP11-226F19.1, AFAP1L2, SNX10, TSPAN7, C11orf96, S100B, PKNOX2, OR2I1, COL10A1, RASD1, HOXC12, ENTHD1, ZIC5, RNF144A, SOX10, TNFSF11, TEX101, JUN,
RP11-717A5.1, HSPA1A, LST1, ATP5MC1P1, MTND1P30, DNAJB1, TRBV22-1, OLFML2B, MMP13, DNAJA4, GARIN4, RP11-420H19.2, HSPA7, PNRC1, CHST15, TNFSF10, CDH19, AL133475.1, MMP7, OR51D1, UNC5C, RP11-777B9.5, CD74, SPARCL1, OR4F5,
TDO2, SASH3, ARC, SERPING1, ADGRF5, HEY2, MMP9, LZTS1, PI15, TCN1, CSRNP1, TRAV1-1, KRTAP5-3, GGT5, HHATL, BMP8A, A2M, TAMALIN, RLBP1, LGI2, CCR1, RP11-439I14.3, KIAA1217, RP13-644M16.5, GBP5,
XXBAC-BPG181B23.6, BCL2A1, ZFP36, LA16C-349E11.1, PER1, IGSF3, CXXC4, OR2W5, C4A, DEFB105B, CYP4F24P, ANO1, NOD2, DNASE2B, BHLHE40, GEM, COL6A5, RPP40P2, NKD2, CPXM1, CXCL9, HLA-DRB4, RP11-359B20.5, RP11-466H18.1, NFATC2,
NR4A1, CXCL13, ACCSL, LONRF3, PTGDR, DLL1, ENPEP, CU104787.1, SP8, DMRT3, CH507-42P11.8, REG3A, BARX1, SELP, GSG1L, TPBGL, TAS1R2, SPON1, CD200R1, AC068538.2, JUNB, PTPRE, HEYL, PFKFB3, RP11-47G11.2,
GUCY1B1, RP11-578F21.4, EPSTI1, MMP11, GIPC3, GBP2, IGKV1-16, POU3F3, RP11-725G5.3, SPRY1, SPATS1, FMOD, PDPN, LGALS9, MRC1, CTC-661I16.2, RP1-8B22.2, DISP2, TYMP, RP5-981L23.2, GSC, EPYC, CCL19, NR4A3, TYR,
TNFRSF21, HLA-F, COX6CP17, TREML5P, C2, CCN4, PLEK, TTLL5, RNF19B, IGHV4-34, TSPAN11, AC023347.2, GS1-383H3.6, TSC22D3, SOCS3, TNFAIP3, XXBAC-BPG116M5.17, BHLHE41, TMEM95, MAFB, JUND, DUX4L52, GOLM1, VCAM1, TNN,
NKX3-2, PLXDC1, CX3CL1, CYSLTR2, CCL18, OR6C4, TPPP3, SDK1, HTRA3, MTCO2P18, NCF4, UBE2QL1, HCAR2, F5, RP11-21C4.5, OLIG1, RARRES1, NDRG1, HLA-DRA, DMRTC1, RP11-223J6.1, ALOX15P2, MTCYBP5, CEBPB, ADAMTS4,
IGLV2-11, ROPN1B, HSPA1B, FCGR3A, MTND1P4, MIA, TRIB1, TRBV6-9, TREM1, EGLN3, GPR174, RP11-480G3.1, OR6J1, CALML3, CEBPD, PDLIM3, MTUS1, RARRES2, AEBP1, NOX3, ZNF704, PDZRN4, IGHVIII-2-1, BST2, CDH23,
AC135999.2, C4B, SH2D2A, RP11-25D10.1, GAS7, TOMM20P2, LDLRAD4, PLCL1, RNASE7, FNDC1, GZMB, RP11-541E12.1, C1QTNF6, EDNRA, KDM6B, FOXO1, FAM166AP2, OR1A1, NFKBIA, FOS, CILP, CYP7B1, PLEKHG1, SLC24A5, TREHP1,
FMO2, PCDH19, IGHV5-51, SFRP2, NR4A2, NKD1, PPP1R26P2, NRARP, COX6CP7, MTCO1P9, SFRP4, MYF5, SOBP, CDR1, FAM50A, CD53, SIK1, HAS1, OR51AB1P, PLA2G2A, APOD, C1QA, FZD10, CYGB, GZMH
